Organism: Homo sapiens
Source: Enrichr library Rummagene transcription factors
Set type: gene sets mined from supplementary tables of open-access papers
Resource: https://rummagene.com/

Genes (40):
ACAA1, ADGRL2, APRT, ARFGAP2, CCND2, CCNT2, CENPN, CNTN2, ENPEP, FLI1, IL18R1, IL2, IQGAP1, ITGB8, ITIH4, MRPL40, MT1X, MT2A, MYH11, NDST3, NIPSNAP3A, NIPSNAP3B, NOP58, NRCAM, NTN1,
PCGF6, PDE4C, PLAAT1, PLEKHG2, PPM1A, RBBP7, RNF6, RRAGA, SEPHS1, SHC1, SLC30A6, TSPYL2, UNKL, UQCRB, VTI1A

Gene set: PMC3470785-NIHMS377161-supplement-3.pdf-436-ZNF304 ZNF304
Study: PMC3470785
